regulation of cellular response to stress
Drosophila melanogaster, Gene Ontology annotations

Any process that modulates the frequency, rate or extent of a cellular response to stress. Cellular response to stress is a change in state or activity of a cell (in terms of movement, secretion, enzyme production, gene expression, etc.) as a result of a stimulus indicating the organism is under stress. The stress is usually, but not necessarily, exogenous (e.g. temperature, humidity, ionizing radiation).

Identifier: GO:0080135
Parent terms: is a regulation of cellular process; is a regulation of response to stress
Regulates: regulates cellular response to stress
Child terms with annotated genes: regulation of DNA repair (20); regulation of DNA damage response, signal transduction by p53 class mediator (2); regulation of stress-activated protein kinase signaling cascade (5); regulation of neuron projection regeneration (14); regulation of cellular response to phosphate starvation (3); regulation of cellular response to hypoxia (3); regulation of cellular response to oxidative stress (5); regulation of intrinsic apoptotic signaling pathway in response to DNA damage (3); regulation of response to endoplasmic reticulum stress (11); regulation of DNA damage checkpoint (2); regulation of SREBP signaling pathway (1)
Aspect: biological process
Evidence codes: IEA electronic annotation

Genes annotated directly (1):
- bsk (basket): involved in, IEA

Further genes annotated to more specific terms (67):
- ago (archipelago)
- AIMP3 (aaRS-interacting multifunctional protein 3)
- Akt (Akt kinase)
- alph (alphabet)
- Archease (archease)
- armi (armitage)
- atl (atlastin)
- aurA (aurora A)
- BI-1 (Bax Inhibitor-1)
- Blm (Bloom syndrome helicase)
- CG13605 (uncharacterized protein)
- CG15643 (uncharacterized protein)
- CG34310 (uncharacterized protein)
- CG8405 (uncharacterized protein)
- chic (chickadee)
- Cka (Connector of kinase to AP-1)
- Clbn (Caliban)
- Corp (Companion of reaper)
- Dek (Dek)
- Egm (Enigma)
- emb (embargoed)
- Erasp (Endoplasmic reticulum stress-associated serine protease)
- eya (eyes absent)
- Fic (Fic domain-containing protein)
- flfl (falafel)
- futsch (futsch)
- Gcna (Germ cell nuclear acidic peptidase)
- Gp93 (Glycoprotein 93)
- HDAC6 (Histone deacetylase 6)
- Imp (IGF-II mRNA-binding protein)
- lok (loki)
- Lpin (Lipin)
- mei-41 (meiotic 41)
- mir-314 (mir-314 stem loop)
- mus304 (mutagen-sensitive 304)
- Nil (Nilkantha)
- Opa1 (Optic atrophy 1)
- p38a (p38a MAP kinase)
- p38b (p38b MAP kinase)
- p53 (p53)
- Parg (Poly(ADP-ribose) glycohydrolase)
- park (parkin)
- PCNA (Proliferating cell nuclear antigen)
- Pten (Phosphatase and tensin homolog)
- puc (puckered)
- puf (puffyeye)
- PXo (P[[i]]-sensitive XPR1 orthologue)
- Rev1 (DNA polymerase Rev1)
- ringer (ringmaker)
- Rtca (RNA 3'-terminal phosphate cyclase)
- Rtel1 (Regulator of telomere elongation helicase 1)
- S2P (site-2 protease)
- Seipin (seipin)
- Skp2 (S-phase kinase-associated protein 2)
- slim (scruin like at the midline)
- spas (spastin)
- spict (spichthyin)
- spn-A (spindle A)
- Svip (small VCP interacting protein)
- Tao (Tao)
- Ubc6 (Ubiquitin conjugating enzyme 6)
- Usp14 (Ubiquitin specific protease 14)
- Usp5 (Ubiquitin specific protease 5)
- Vdup1 (Vitamin D[[3]] up-regulated protein 1)
- Vhl (von Hippel-Lindau)
- Xbp1 (X box binding protein-1)
- Yod1 (Yod1 deubiquitinase)
